Cell type: Endothelial cell, Gastrointestinal tract, Gastric Adenocarcinoma
Species: Homo sapiens
Database: CellMarker 2.0
Cell Ontology: CL:0000115
Papers: Dissecting transcriptional heterogeneity in primary gastric adenocarcinoma by single cell RNA sequencing. Gut 2020 (PMID 32532891)
Tissue: Gastrointestinal tract
Condition: Gastric Adenocarcinoma

Marker genes (2):
- ENG (endoglin): experiment (PMID 32532891)
- VWF (von Willebrand factor): experiment (PMID 32532891)
